Organism: Homo sapiens
Source: Harmonizome dataset PFOCR Pathway Figure Associations 2023
Set type: pathway

Genes (7):
EEF2, ELF2, MTOR, RHEB, RPS6, TSC1, TSC2

Gene list: PMC3153113__F7
Hypoxia Induced Energy Stress Regulates mRNA Translation and Cell Growth (Pathway Figure Optical Character Recognition, )
Study: PMC3153113
Link: https://pfocr.wikipathways.org/figures/PMC3153113__F7.html
